Gene set: Hydroxyurea
Species: Homo sapiens
Database: Harmonizome dataset CTD Gene-Chemical Interactions
Description: A member of the class of ureas that is urea in which one of the hydrogens is replaced by a hydroxy group. An antineoplastic used in the treatment of chronic myeloid leukaemia as well as for sickle-cell disease. (Chemical Entities of Biological Interest Ontology, CHEBI_44423)
Link: http://ctdbase.org/detail.go?type=chem&acc=D006918
Set type: chemical
Association: gene-chemical associations by manual literature curation
Measurement: association by literature curation

Genes (65):
MECOM CCND3 FOS RARA IL13 EDN3 XRCC5 CDKN1A HDAC2 MDM2 CCNB1 MAPK8 CASP3 DYM ALOX5 CCND1 KIF3B BCL2L1 CCNA2 CHEK1 TPP2 CDK5RAP1 RUNX1 CCNE1 GEN1
L1RE1 MAPK3 SLC16A12 TMEM69 ECH1 MAGEA1 FANCD2 CCND2 TP53 TNF CRADD SLC14A1 CXCR1 MIPOL1 RFX4 DLGAP1 MAD2L2 ATR ALDOA UBAC2 GRB14 MAPK1 CDKN2A TBPL1 TRADD
SPINK4 HESX1 DNMT1 CDKN1B EPO CDK4 GALNT16 BPNT1 GAPDH RBM4 GOT2 ATP6V1F PRUNE1 RRM2 SNCA
